# WYE-176087

Organism: Homo sapiens
Source: Probes & Drugs

Targets (25):
- ALOX12 (arachidonate 12-lipoxygenase, 12S type): biochemical pActivity 4.6
- ALOX15 (arachidonate 15-lipoxygenase): biochemical pActivity 4.9
- BLM (BLM RecQ like helicase): biochemical pActivity 5.8
- CASP1 (caspase 1): biochemical pActivity 4.8
- CASP6 (caspase 6): biochemical pActivity 4.32
- FBXO3 (F-box protein 3): biochemical pActivity 6.2
- FFP: biochemical pActivity 4.05
- HBB (hemoglobin subunit beta): biochemical pActivity 4.9
- HSD17B10 (hydroxysteroid 17-beta dehydrogenase 10): biochemical pActivity 4.5
- HSP90AA1 (heat shock protein 90 alpha family class A member 1): biochemical pActivity 4.57
- HSP90AB1 (heat shock protein 90 alpha family class B member 1): biochemical pActivity 4.57
- KDM4E (lysine demethylase 4E): biochemical pActivity 4.4
- KMT2A (lysine methyltransferase 2A): biochemical pActivity 4.85
- LMNA (lamin A/C): biochemical pActivity 4.5
- LPDC: biochemical pActivity 6.28
- MAPK1 (mitogen-activated protein kinase 1): biochemical pActivity 4.4
- MEN1 (menin 1): biochemical pActivity 4.85
- NPSR1 (neuropeptide S receptor 1): biochemical pActivity 5.1
- NSD2 (nuclear receptor binding SET domain protein 2): biochemical pActivity 5.58
- POLB (DNA polymerase beta): biochemical pActivity 4.4
- RECQL (RecQ like helicase): biochemical pActivity 5.45
- RORC (RAR related orphan receptor C): biochemical pActivity 4.5
- SAE1 (SUMO1 activating enzyme subunit 1): biochemical pActivity 5.44
- TP53 (tumor protein p53): biochemical pActivity 4.85
- UBA2 (ubiquitin like modifier activating enzyme 2): biochemical pActivity 5.44
